# 1810013L24Rik

Organism: Mus musculus
Source: miEAA, miRTarBase mature

microRNAs (1):
mmu-miR-15a-5p
